Organism: Homo sapiens
Source: Enrichr library Rummagene signatures
Set type: gene sets mined from supplementary tables of open-access papers
Resource: https://rummagene.com/

Labelled up (331):
HEXA, GDA, ANXA1, IKZF1, RAB34, SSX6P, TRPM6, IFIT2, OAS3, GABRA3, IFI27L1, HLA-DRA, ANXA2P2, FBN1, MITF, PPP1R14C, SDR16C5, CLDN10, TINAGL1, JAK3, SLITRK3, GJC1, SULT1C4, SSX8P, FYB1,
PIK3R1, CKMT2, LY96, ST3GAL6, MAGEA4, UBE2L6, CCL20, SSX5, SSX4B, ZYG11A, VSNL1, MYOF, MKRN3, PYHIN1, OLFML3, RGS13, CCL2, NR3C1, SKAP1, HLA-DRB4, EPSTI1, CTSC, SPATS2L, CCND2, APOBEC3F,
CD8B, LAMA1, BMP6, CD200, TGM2, ZNF469, LY6K, TLR4, HFE, FXYD5, FAM241A, CXCL10, BCHE, SRGN, LPAR6, ITPR1, ANO3, LPCAT2, MAGEA10, AKR1C1, FZD10, HACD4, MMP14, CDK6, MAGEA9,
MYO1G, SOSTDC1, DNAH8, BMP7, IFITM3, MAGEA6, CPNE5, SLFN5, FABP5P3, COX7B2, MPZL2, TYRP1, PYCARD, ASCL2, PNMA5, SFRP1, ICAM1, AMTN, DNASE1L3, NLRP7, ITGA1, GALNT12, HLA-DRB5, IL1RAP, WDR72,
CHST15, CDH3, BMP4, GTSF1, AKR1C2, MCTP1, SULT1C3, SSX2B, S100A9, IFIT3, EMP1, SSX4, SSX2, RASGEF1A, CCN6, CES1P1, SRARP, ANO5, HTR2C, TBX5, CD44, OAS2, SP140, IFI27L2, PLA2G4A,
TRIM38, VAV1, IFIT1, OOEP, MAGEA8, OAS1, RORB, CCNB3, SEMA3E, IGF2BP3, CNGB3, CHST9, NRK, ETS1, SSX7, SLC12A1, S100A6, GBP2, UGT2A3, CLDN1, FHL1, PLEKHA2, SSX9P, SMTNL2, CRISP2,
FAS, KRT222, TMEM154, HLA-DRB1, CD40, ARMCX2, ARSJ, PTPRE, GPRC5D, SLCO1B7, FABP5, DENND2D, SH3KBP1, KYNU, FBLN1, MATN2, ACER3, SHFL, IGF2BP1, PTGS2, ITGA2, ELMO1, APOL4, PRDM16, RAC2,
SP100, GPX3, KCTD12, TACSTD2, APOL2, XAF1, BST2, IFI44, PLSCR1, PTPRO, PAX3, ENPP2, MAGEA11, ANXA3, ANKDD1A, SORL1, IFITM2, IL27RA, TTC22, THSD4, IL4R, IL13RA2, IFI27, PLAT, MSN,
PSTPIP2, B3GNT3, SP140L, HDAC9, EPB41L3, DOCK11, SEMA3D, AHR, ANXA2, CPVL, SLCO1B3, ARHGDIB, APOBEC3G, DUSP5, GSTP1, RGS1, SLFN13, BCAT1, RTP4, FHL2, GBP3, LGALS3, GREM1, COL2A1, SLC9A9,
DKK3, ATP10A, KRT20, KRT15, IFI44L, ISG15, PLS3, TMPRSS4, GPNMB, IL18, SPRR1A, TMEM71, HVCN1, FERMT1, GBP1, SFN, INPP5D, KLK10, MACC1, TACC1, DDX43, NCALD, IFIT1B, TCF15, RSAD2,
MX2, AGPAT4, NKD1, GALNT14, TAFA5, SSX1, LAMP3, PPARG, JHY, RGN, SLC16A5, ARMCX1, UBXN10, APOBEC3D, PITX2, CLIP4, GINS4, SLFN11, MX1, APOL3, BHMT2, LRRK2, CES1, CIBAR1, MDFIC,
OAF, PSMB8, MAGEA2, PAPSS2, SSX3, AKR1C4, ADGRD1, DDX60, APOL1, SPESP1, NLRP2, MAGEA9B, TMPRSS13, APOL6, APOBEC3B, TM4SF1, CLEC7A, MAGEA1, CSMD3, NQO1, MAGEA2B, FBLN2, KLK11, DAPP1, SPINK5,
CD8B2, ASS1, SLCO1B1, TNS4, CSTA, TPM4, TMPRSS11E, APOBEC3H, PLTP, MAGEA3, CHI3L1, PARP14, TP63, IFI35, SERTAD4, OASL, AKR1C3, SNX5, MPPED2, TDO2, POF1B, MNDA, HLA-DRB3, PHLDA1, IGFBP7,
SULT1C2, IFITM1, HS6ST3, MAGEA12, SAMD9L, KRT5

Gene set: PMC9414743-NIHMS1797327-supplement-2.xlsx-DEGs-Cluster2 UP
Study: PMC9414743
